Organism: Homo sapiens
Source: DisGeNET, all sources
Class: Mental or Behavioral Dysfunction

Score 0.3 or more (2):
NPC1, PDE8B

Score 0.1 to 0.3 (468):
CP, PSEN1, PANK2, FXN, GJB1, GRIN2A, ITPR1, POLG, SMS, NKX2-1, XPR1, UBQLN2, FOXP2, ABCB7, ADAR, ADCY5, ADH1C, ALDH3A2, BIN1, SLC25A4, AR, ARSA, ATM, ATP1A2, ATP1A3,
ATP2B3, ATP7B, AUH, BCS1L, BMPR1A, BRAF, CA8, CACNA1A, CACNB4, CAMK4, CAPN1, SCARB2, ENTPD1, CHD2, CHD3, CHRNA1, CHRNE, ERCC8, TPP1, CLN3, COX10, COX15, CSF1R, CSTB, CTNNB1,
DAB1, DCC, DCTN1, DCX, DDC, TIMM8A, DYNC1I2, DRD3, ATN1, DUSP6, TOR1A, ECHS1, EEF2, EIF2B1, ELN, ERCC2, ERCC3, ERCC4, ERCC5, EZH2, FAT2, FGF8, FGF14, FGFR1, FGFR3,
FMR1, FTL, FUS, B4GALNT1, GALT, GBA1, GFPT1, GJA1, GCLC, GLE1, GLUD2, GNAO1, GNS, GRID2, GRM1, GSN, GSS, MSH6, GTF2E2, GTF2I, HSD17B10, HEXB, HMGCL, HPCA, HOXB1,
HPRT1, IFRD1, JAK2, ANOS1, KCNA1, KCNA4, KCNC1, KCNC3, KCND3, KRAS, LIMK1, LMNB1, EPCAM, MAN2B1, MAPT, CIITA, ATXN3, MLH1, MME, MPL, MRE11, MSH2, MT-ATP6, MT-CO1, MT-CO2,
MT-CO3, MT-ND1, MT-ND4, MT-ND5, MT-ND6, MT-TE, MT-TF, MT-TH, MT-TL1, MT-TQ, MT-TS1, MT-TS2, MT-TW, TRIM37, MMUT, NDUFA2, COXFA4, NDUFA9, NDUFA10, NDUFS1, NDUFS2, NDUFS3, NDUFV1, NDUFS4, NDUFS8,
NDUFV2, NEK1, NRAS, NR4A2, PCNA, PDGFB, PDGFRB, PDHA1, PDYN, PEX10, PFN1, PGM3, SERPINI1, PIK3CA, PLP1, PMS1, PMS2, PPP2R2B, PRKCG, MAP2K1, MAP2K2, PRNP, PRPS1, HTRA1, PSAP,
PTPN11, PEX2, ALDH18A1, RAF1, RANBP2, RARS1, RASA2, RFC1, RFC2, RFX5, RFXAP, RIT1, RPS20, RRAS, RYR1, ATXN1, ATXN2, ATXN7, ATXN8OS, SCN2A, SDHA, SLC1A3, SLC2A1, SLC6A1, SLC9A1,
SLC16A2, SLC18A2, SLC20A2, SNAP25, SNCA, SOS1, SOS2, SOX10, SPAST, SPG7, SPR, SPTBN2, ELOVL4, SURF1, VAMP1, TACR3, TBCE, TBP, TGFBR2, THPO, TK2, TOP3A, TTN, TTPA, TTR,
VCP, VLDLR, CLIP2, WFS1, XK, XPA, XRCC1, XRCC4, PCGF2, RNF113A, EPM2A, AAAS, PABPN1, GAN, LZTR1, COLQ, PLA2G6, DEGS1, PRKRA, RFXANK, CTSF, GPAA1, HESX1, FGF17, SYNJ1,
SQSTM1, EIF2B4, EIF2B3, EIF2B2, EIF2B5, CACNA1G, BAZ1B, VAPB, CACNA2D2, HS6ST1, PEX16, CYP7B1, MYOT, GTF2IRD1, GOSR2, SNCAIP, ZNF592, PUM1, RUBCN, KMT2B, MATR3, DNAJC6, TECPR2, SCO2, DNAJB6,
OPTN, STUB1, SIGMAR1, SPEG, SEMA3A, TUBB3, TUBB4A, NOP56, SLC35A1, NPC2, ERLIN1, FARS2, AP4B1, RAI1, KIF1C, CPLX1, PDE10A, PNPLA6, AFG3L2, POLR3A, POLG2, TREX1, PNKP, MRAS, FAN1,
RPIA, SETX, SPART, NFASC, MAPK8IP3, PMPCA, VPS13A, DDHD2, CAMTA1, DMXL2, SYNE1, MED13L, ATP13A2, TARDBP, ZFYVE26, KAT6B, PIK3R5, AMACR, NUP62, PLD3, FLRT3, FLRT1, FBXO7, ATXN10, PLEKHG4,
RTTN, PNKD, CHMP2B, NSMF, ABHD12, WIPI2, FBXL3, SACS, SLC17A5, TBL2, MLH3, ZBTB11, COQ2, SRPX2, TBK1, LRP12, RRM2B, PNPLA8, ATL1, NDUFA13, SEPSECS, MECR, TACO1, GLRX5, LIPT1,
SUFU, WWOX, ATP8A2, INPP5K, ADA2, RNF216, TMEM106B, IL17RD, GDAP2, APTX, NSUN2, TTC19, ADPRS, ANO10, THAP1, MTPAP, DARS2, VPS13D, CWF19L1, SLC30A10, FOXRED1, CHD7, PACS1, POLR3B, WDR11,
TBC1D23, TDP1, NDUFA12, TWNK, PRDM8, GJC2, JPH3, MYORG, TBC1D24, AARS2, HACE1, ALS2, GBA2, ELOVL5, PROK2, TRAPPC11, PIEZO2, FIGNL1, IRF2BPL, SEMA4A, SIL1, ELOVL1, KLC2, SLC13A3, REEP1,
COA7, NDUFAF5, FA2H, SLC52A2, KCTD17, UBA5, DCAF17, CTC1, OPA3, SPG11, NUBPL, COASY, SLC19A3, SPRY4, C19orf12, GFM2, NKX6-2, KISS1R, HYCC1, GPT2, PPP1R15B, WDR73, REPS1, ATCAY, LYRM7,
MTRFR, NDUFAF2, MARS2, SLC52A3, RAB39B, MTFMT, WDR81, MICOS13, PROKR2, TANGO2, UROC1, MPLKIP, NDUFAF6, PRICKLE1, A2ML1, TTBK2, BEAN1, KCTD7, ARX, VWA3B, C9orf72, SAMD9L, HEPACAM, RNASEH1, STAC3,
EBF3, SYT14, RNU12, CCDC141, JMJD8, TMEM240, TGM6, NDUFS7, NHLRC1, FEZF1, CHCHD10, GTF2H5, CCDC88C, CISD2, ATXN8, SNORD118, PET100, BIVM-ERCC5

Score below 0.1, mostly text-mined (17):
- PMM2 (phosphomannomutase 2)
- ABCA2 (ATP binding cassette subfamily A member 2)
- CSE1L (chromosome segregation 1 like)
- CTNND1 (catenin delta 1)
- LRP2 (LDL receptor related protein 2)
- MPI (mannose phosphate isomerase)
- PCYT1A (phosphate cytidylyltransferase 1A, choline)
- PSD (pleckstrin and Sec7 domain containing)
- TMEM11 (transmembrane protein 11)
- BCAR1 (BCAR1 scaffold protein, Cas family member)
- DNM1L (dynamin 1L)
- MCF2L (MCF.2 cell line derived transforming sequence like)
- BCL11A (BCL11 transcription factor A)
- DGKK (diacylglycerol kinase kappa)
- C20orf181 (chromosome 20 putative open reading frame 181)
- TMX2-CTNND1 (TMX2-CTNND1 readthrough (NMD candidate))
- CERNA3 (competing endogenous lncRNA 3 for miR-645)

Disease: Dysarthria
UMLS: C0013362
